# UUGUCCC

Organism: Homo sapiens
Source: miEAA, miRBase Seed family mature

microRNAs (1):
hsa-miR-4646-3p
